GO term: D-glucuronate catabolic process
Species: Bos taurus
Database: Gene Ontology annotations
Description: The chemical reactions and pathways resulting in the breakdown of D-glucuronate, the D-enantiomer of glucuronate.
Identifier: GO:0042840
Synonyms: D-glucuronate breakdown; D-glucuronate catabolism; D-glucuronate degradation
Parent terms: is a glucuronate catabolic process
Aspect: biological process
Evidence codes: IEA electronic annotation; ISS sequence or structural similarity

Genes annotated directly (2):
- AKR1A1 (aldo-keto reductase family 1 member A1): involved in, ISS; IEA
- CRYL1 (crystallin lambda 1): involved in, IEA
